Organism: Homo sapiens
Source: miEAA, miRPathDB GO Biological process mature

microRNAs (2):
- hsa-miR-1-5p
- hsa-miR-31-5p

microRNA set: establishment of skin barrier
